GO term: noradrenergic neuron development
Species: Mus musculus
Database: Gene Ontology annotations
Description: The process whose specific outcome is the progression of a noradrenergic neuron over time, from initial commitment of the cell to a specific fate, to the fully functional differentiated cell.
Identifier: GO:0003358
Synonyms: norepinephrine secreting neuron development
Parent terms: is a neuron development; part of noradrenergic neuron differentiation
Aspect: biological process
Evidence codes: IMP mutant phenotype

Genes annotated directly (5):
- Zc4h2 (zinc finger, C4H2 domain containing): acts upstream of or within, IMP (occurs in locus coeruleus) PMID:32094113
- Phox2b (paired-like homeobox 2b): involved in, IMP PMID:18094025
- Ascl1 (achaete-scute family bHLH transcription factor 1): involved in, IMP PMID:18094025
- Rnf220 (ring finger protein 220): acts upstream of or within, IMP (occurs in locus coeruleus) PMID:32094113
- Insm1 (insulinoma-associated 1): involved in, IMP PMID:18094025
